Set: NIVOLUMAB
Species: Homo sapiens
Database: Enrichr library DGIdb Drug Targets 2024
Set type: protein targets of a drug or compound
Resource: https://dgidb.org/

Genes (27):
ALK, ARID1A, ATM, B2M, BRAF, CD274, CDK12, EGFR, ERBB2, FGFR3, HLA-DRA, IDH1, KRAS, MDM2, MDM4, MSH2, MSH6, NRAS, PBRM1, PDCD1, PIK3CA, PMS2, POLD1, POLE, PTEN,
STK11, TP53
